Organism: Mus musculus
Source: Mouse Genome Informatics, Mammalian Phenotype annotations of single-gene genotypes (part 1 of 3)

Genes whose perturbation gives this phenotype (975):
- 1700028K03Rik: 1700028K03Rik<em1Jzc>/1700028K03Rik<em1Jzc> PMID:30949703
- 1700102P08Rik: 1700102P08Rik<em1Feis>/1700102P08Rik<em1Feis> PMID:31930642
- 4930447C04Rik: 4930447C04Rik<em1Amp>/4930447C04Rik<em1Amp> PMID:27796301; 4930447C04Rik<em1(IMPC)Bay>/4930447C04Rik<em1(IMPC)Bay>
- 4930590J08Rik: 4930590J08Rik<tm1a(EUCOMM)Wtsi>/4930590J08Rik<tm1a(EUCOMM)Wtsi>
- Abcg5: Abcg5<tm1Plo>/Abcg5<tm1Plo> PMID:23180829; Abcg5<trac>/Abcg5<trac> PMID:19846887
- Abcg8: Abcg8<tm1Elk>/Abcg8<tm1Elk> PMID:23180829; Abcg8<tm1b(KOMP)Wtsi>/Abcg8<tm1b(KOMP)Wtsi>
- Abhd10: Abhd10<em1(IMPC)Mbp>/Abhd10<em1(IMPC)Mbp>
- Abhd16a: Abhd16a<tm1a(EUCOMM)Wtsi>/Abhd16a<tm1a(EUCOMM)Wtsi>
- Acox1: Acox1<tm1Jkr>/Acox1<tm1Jkr> PMID:8798738; Acox1<em1(IMPC)Bay>/Acox1<em1(IMPC)Bay>
- Acrbp: Acrbp<tm1Tba>/Acrbp<tm1Tba> PMID:27303034
- Actl7a: Actl7a<em1Fzh>/Actl7a<em1Fzh> PMID:32923619
- Actl7b (actin-like 7b): Actl7b<tm1.1(KOMP)Vlcg>/Actl7b<tm1.1(KOMP)Vlcg>; Actl7b<tm1(KOMP)Vlcg>/Actl7b<tm1(KOMP)Vlcg> PMID:36617158
- Adad1 (adenosine deaminase domain containing 1): Adad1<tm1Reb>/Adad1<tm1Reb> PMID:15649457; Adad1<em1Osb>/Adad1<em1Osb> PMID:36698249
- Adad2: Adad2<em1(IMPC)J>/Adad2<em1(IMPC)J>; Adad2<em3(IMPC)J>/Adad2<em3(IMPC)J> PMID:32665638; Adad2<em1Shnk>/Adad2<em1Shnk> PMID:36930220; 3 more
- Adam1a: Adam1a<tm1Tba>/Adam1a<tm1Tba> PMID:15194697
- Adam3: Adam3<tm1Ihgg>/Adam3<tm1Ihgg> PMID:10569988; Adam3<tm1Pmkf>/Adam3<tm1Pmkf> PMID:11319869; Adam3<tm1Osb>/Adam3<tm1Osb> PMID:30209135
- Adam5: Adam5<em1(IMPC)J>/Adam5<em1(IMPC)J>
- Adamts15: Adamts15<tm1.1(KOMP)Vlcg>/Adamts15<tm1.1(KOMP)Vlcg>
- Adamts2: Adamts2<tm1Prc>/Adamts2<tm1Prc> PMID:11284712; Adamts2<tm1Prc>/Adamts2<tm1Prc> PMID:29649548
- Adamtsl2: Adamtsl2<stb>/Adamtsl2<stb> PMID:3593827
- Adcy10: Adcy10<tm1Lex>/Adcy10<tm1Lex> PMID:14976244; Adcy10<tm1.2Geno>/Adcy10<tm1.2Geno> PMID:23611875
- Adgb: Adgb<em1(IMPC)Mbp>/Adgb<em1(IMPC)Mbp>; Adgb<tm1d(KOMP)Wtsi>/Adgb<tm1d(KOMP)Wtsi> PMID:35700329
- Adipor2: Adipor2<tm1b(EUCOMM)Hmgu>/Adipor2<tm1b(EUCOMM)Hmgu>
- Adra1b: Adra1b<tm1Cta>/Adra1b<tm1Cta> PMID:17951539
- Adrm1: Adrm1<Gt(OST128063)Lex>/Adrm1<Gt(OST128063)Lex> PMID:21048919
- Aff4: Aff4<tm1Nosa>/Aff4<tm1Nosa> PMID:16024815
- Agbl5: Agbl5<tm1.2Ics>/Agbl5<tm1.2Ics> PMID:30635446
- Agfg1: Agfg1<tm1Jvd>/Agfg1<tm1Jvd> PMID:11711676
- Agpat1: Agpat1<tm1Garg>/Agpat1<tm1Garg> PMID:28973305
- Agpat3: Agpat3<tm1a(EUCOMM)Wtsi>/Agpat3<tm1a(EUCOMM)Wtsi> PMID:28578315
- Agps: Agps<bs2>/Agps<bs2> PMID:16332269
- Agtpbp1: Agtpbp1<pcd>/Agtpbp1<pcd> PMID:1061118; Agtpbp1<pcd-3J>/Agtpbp1<pcd-3J> PMID:11884758; Agtpbp1<pcd-Tg(Dhfr)1Jwg>/Agtpbp1<pcd-Tg(Dhfr)1Jwg> PMID:2726749; 3 more
- Aimp1: Aimp1<em1(IMPC)Tcp>/Aimp1<em1(IMPC)Tcp>
- Ak7: Ak7<Gt(OST434404)Lex>/Ak7<Gt(OST434404)Lex> PMID:21746835; Ak7<Tg(tetO-Hmox1)67Sami>/Ak7<Tg(tetO-Hmox1)67Sami> PMID:18776131
- Ak9 (adenylate kinase 9): Ak9<em1Lnl>/Ak9<em1Lnl> PMID:37713809; Ak9<em1Mdj>/Ak9<em1Mdj> PMID:38100419
- Akap3: Akap3<em1Hqi>/Akap3<em1Hqi> PMID:31969357
- Akap4 (A kinase anchor protein 4): Akap4<tm1Eddy>/Y PMID:12167408; Akap4<em1Hqi>/Y PMID:31969357
- Akap9: Akap9<mei2-5>/Akap9<mei2-5> PMID:12855593; Akap9<repro12>/Akap9<repro12>; Akap9<tm1b(KOMP)Wtsi>/Akap9<tm1b(KOMP)Wtsi> PMID:23608191
- Aktip: Aktip<tm1a(EUCOMM)Hmgu>/Aktip<tm1a(EUCOMM)Hmgu> PMID:29635765
- Amhr2: Amhr2<tm1Bhr>/Amhr2<tm1Bhr> PMID:8895659
- Ankrd31: Ankrd31<em1Flor>/Ankrd31<em1Flor> PMID:34820371; Ankrd31<em2Flor>/Ankrd31<em2Flor> PMID:34820371; Ankrd31<em3Flor>/Ankrd31<em3Flor> PMID:34820371; 3 more
- Ap3d1: Ap3d1<mh-4J>/Ap3d1<mh-4J>
- Apaf1: Apaf1<tm1Her>/Apaf1<tm1Her> PMID:10656767
- Arhgdia: Arhgdia<tm1Ytk>/Arhgdia<tm1Ytk> PMID:10498891
- Arhgef15 (Rho guanine nucleotide exchange factor 15): Arhgef15<tm1.1(KOMP)Vlcg>/Arhgef15<tm1.1(KOMP)Vlcg>
- Arid1b: Arid1b<tm1b(EUCOMM)Hmgu>/Arid1b<tm1b(EUCOMM)Hmgu>
- Arl2bp: Arl2bp<em1Visu>/Arl2bp<em1Visu> PMID:31425546
- Arl6: Arl6<tm2Vcs>/Arl6<tm2Vcs> PMID:22139371
- Armc12: Armc12<em1Osb>/Armc12<em1Osb> PMID:33536340; Armc12<em3Osb>/Armc12<em3Osb> PMID:33536340
- Armc2: Armc2<em1Pfr>/Armc2<em1Pfr> PMID:30686508
- Armc3: Armc3<em1(IMPC)J>/Armc3<em1(IMPC)J>; Armc3<em1Lukf>/Armc3<em1Lukf> PMID:34428398
- Arrdc5: Arrdc5<tm1b(EUCOMM)Wtsi>/Arrdc5<tm1b(EUCOMM)Wtsi>; Arrdc5<em1Oat>/Arrdc5<em1Oat> PMID:37069147
- Asz1 (ankyrin repeat, SAM and basic leucine zipper domain containing 1): Asz1<tm1Zuk>/Asz1<tm1Zuk> PMID:19730684
- at: at/at
- Atf4: Atf4<tm1Tow>/Atf4<tm1Tow> PMID:11806972
- Atm: Atm<tm1Awb>/Atm<tm1Awb> PMID:8689683; Atm<tm1Bal>/Atm<tm1Bal> PMID:8843194; Atm<tm1Fwa>/Atm<tm1Fwa> PMID:10716718; 1 more
- Atp10a: Atp10a<em1(IMPC)Tcp>/Atp10a<em1(IMPC)Tcp>
- Atp13a3: Atp13a3<em1(IMPC)J>/Atp13a3<em1(IMPC)J>
- Atp1a4: Atp1a4<tm1Itl>/Atp1a4<tm1Itl> PMID:21187400; Atp1a4<tm1Blac>/Atp1a4<tm1Blac> PMID:23229519; Atp1a4<tm1b(KOMP)Wtsi>/Atp1a4<tm1b(KOMP)Wtsi>
- Atp2b4: Atp2b4<tm1Ges>/Atp2b4<tm1Ges> PMID:15178683; Atp2b4<tm1Ksch>/Atp2b4<tm1Ksch> PMID:15078889; Atp2b4<em1(IMPC)Bay>/Atp2b4<em1(IMPC)Bay>
- Atp6ap2: Atp6ap2<em1Nira>/Y PMID:33890822
- Atp7a: Atp7a<Mo-blo>/Y; Atp7a<Mo-vbr>/Y
- Atxn7: Atxn7<tm1Hzo>/Atxn7<+> PMID:12575948
- AU040320: AU040320<em1(IMPC)J>/AU040320<em1(IMPC)J>; AU040320<tm1b(EUCOMM)Wtsi>/AU040320<tm1b(EUCOMM)Wtsi> PMID:29991750
- Axdnd1: Axdnd1<em1Ktmr>/Axdnd1<em1Ktmr> PMID:35386379
- B4galnt1: B4galnt1<tm1Rlp>/B4galnt1<tm1Rlp> PMID:10021458
- Bag5: Bag5<em1(IMPC)Mbp>/Bag5<em1(IMPC)Mbp>
- Bard1: Bard1<tm1.1Rjbr>/Bard1<tm1.1Rjbr> PMID:30244837; Bard1<tm2.1Rjbr>/Bard1<tm2.1Rjbr> PMID:30244837
- Bax: Bax<tm1Sjk>/Bax<tm1Sjk> PMID:7569956; Bax<tm1Sjk>/Bax<tm1Sjk> PMID:16270031
- Baz1a: Baz1a<tm1b(EUCOMM)Hmgu>/Baz1a<tm1b(EUCOMM)Hmgu>; Baz1a<tm1.1Sky>/Baz1a<tm1.1Sky> PMID:24244200
- Bbip1: Bbip1<tm1.1Gne>/Bbip1<tm1.1Gne> PMID:24316073
- Bbof1: Bbof1<em1Liwe>/Bbof1<em1Liwe> PMID:37494937
- Bbox1: Bbox1<tm1a(KOMP)Wtsi>/Bbox1<tm1a(KOMP)Wtsi>
- Bbs1: Bbs1<tm1Vcs>/Bbs1<tm1Vcs> PMID:18032602
- Bbs2: Bbs2<tm1Vcs>/Bbs2<tm1Vcs> PMID:15539463
- Bbs4: Bbs4<tm1Vcs>/Bbs4<tm1Vcs> PMID:15173597
- Bbs7: Bbs7<tm1Vcs>/Bbs7<tm1Vcs> PMID:23572516
- Bcl2l1: Bcl2l1<tm1Mam>/Bcl2l1<tm1Mam> PMID:10894153
- Bcl2l2: Bcl2l2<Gt(ROSA)41Sor>/Bcl2l2<Gt(ROSA)41Sor> PMID:9500547; Bcl2l2<tm1Sco>/Bcl2l2<tm1Sco> PMID:9770502
- Bcorl1: Bcorl1<em1Nju>/Y PMID:32376790
- Bend2: Bend2<em1Hncs>/0 PMID:35613276; Bend2<em3Hncs>/0 PMID:35613276
- Bicral: Bicral<em1(IMPC)J>/Bicral<em1(IMPC)J>
- Bmi1: Bmi1<tm1Brn>/Bmi1<tm1Brn> PMID:29559852
- Bmp8b (bone morphogenetic protein 8b): Bmp8b<tm1Blh>/Bmp8b<tm1Blh> PMID:8682296
- Boll: Boll<tm1Eyx>/Boll<tm1Eyx> PMID:20335278
- Brca1: Brca1<tm2Arge>/Brca1<tm2Arge> PMID:11358863; Brca1<tm2Rjbr>/Brca1<tm2Rjbr> PMID:22034435; Brca1<tm3.1Rjbr>/Brca1<tm3.1Rjbr> PMID:22034435
- Brca2: Brca2<tm1Cam>/Brca2<tm1Cam> PMID:9537225; Brca2<tm1Cbl>/Brca2<tm1Cbl> PMID:9398843
- Brd7: Brd7<tm1.2Ligy>/Brd7<tm1.2Ligy> PMID:26878912
- Brdt: Brdt<tm1Djw>/Brdt<tm1Djw> PMID:17728347; Brdt<tm1a(EUCOMM)Wtsi>/Brdt<tm1a(EUCOMM)Wtsi> PMID:26994494
- Brme1: Brme1<em1Hirok>/Brme1<em1Hirok> PMID:32345962; Brme1<em1Zhal>/Brme1<em1Zhal> PMID:32463460; Brme1<em1Amp>/Brme1<em1Amp> PMID:32845237
- Brwd1: Brwd1<repro5>/Brwd1<repro5> PMID:18353305; Brwd1<em1(IMPC)Tcp>/Brwd1<em1(IMPC)Tcp>
- Bscl2 (BSCL2 lipid droplet biogenesis associated, seipin): Bscl2<tm1.2Gliu>/Bscl2<tm1.2Gliu> PMID:24778225; Bscl2<tm1Geno>/Bscl2<tm1Geno> PMID:23680914
- Bsg: Bsg<tm1Tmu>/Bsg<tm1Tmu> PMID:23727514; Bsg<tm1Tmu>/Bsg<tm1Tmu> PMID:9501026
- Btbd18 (BTB domain containing 18): Btbd18<tm1Dean>/Btbd18<tm1Dean> PMID:28292424
- Bub1b: Bub1b<tm1Jvd>/Bub1b<tm1Jvd> PMID:15208629
- Bzw1: Bzw1<em1(IMPC)J>/Bzw1<em1(IMPC)J>
- Cabcoco1: Cabcoco1<tm1a(KOMP)Wtsi>/Cabcoco1<tm1a(KOMP)Wtsi>; Cabcoco1<em1Gaof>/Cabcoco1<em1Gaof> PMID:37601242
- Cacnb4: Cacnb4<lh-4J>/Cacnb4<lh-4J>
- Cacng2: Cacng2<stg>/Cacng2<stg> PMID:2289471
- Cadm1 (cell adhesion molecule 1): Cadm1<tm1.2Brd>/Cadm1<tm1.2Brd> PMID:16611999; Cadm1<tm1Mrkm>/Cadm1<tm1Mrkm> PMID:16612000; Cadm1<tm1Momo>/Cadm1<tm1Momo> PMID:16382161
- Calr3: Calr3<tm1Osb>/Calr3<tm1Osb> PMID:21131354
- Camk4: Camk4<tm1Arm>/Camk4<tm1Arm> PMID:10932193
- Camsap3: Camsap3<tm1a(EUCOMM)Wtsi>/Camsap3<tm1a(EUCOMM)Wtsi>
- Capstert: C2cd6<tm1Jw>/C2cd6<tm1Jw> PMID:34919125
- Capza3: Capza3<repro32>/Capza3<repro32>
- Catip: Catip<tm1b(KOMP)Wtsi>/Catip<tm1b(KOMP)Wtsi>
- Catsper1: Catsper1<tm1Clph>/Catsper1<tm1Clph> PMID:11595941
- Catsper2: Catsper2<tm1Gar>/Catsper2<tm1Gar> PMID:14657366; Catsper2<em1(IMPC)Mbp>/Catsper2<em1(IMPC)Mbp>
- Catsper3: Catsper3<tm1Clph>/Catsper3<tm1Clph> PMID:17227845; Catsper3<tm1Wyan>/Catsper3<tm1Wyan> PMID:17344468; Catsper3<tm1.1(KOMP)Vlcg>/Catsper3<tm1.1(KOMP)Vlcg>; 1 more
- Catsper4: Catsper4<tm1Clph>/Catsper4<tm1Clph> PMID:17227845; Catsper4<tm1Wyan>/Catsper4<tm1Wyan> PMID:17344468
- Catsperd: Catsperd<tm1.1Clph>/Catsperd<tm1.1Clph> PMID:21224844
- Catsperq: Tmem249<em1Osb>/Tmem249<em1Osb> PMID:36993167
- Catsperz: Catsperz<tm1(KOMP)Mbp>/Catsperz<tm1(KOMP)Mbp> PMID:28226241
- Cbfa2t2: Cbfa2t2<em1Dare>/Cbfa2t2<em1Dare> PMID:27281218
- Cbx3: Cbx3<tm1Pbs>/Cbx3<tm1Pbs> PMID:20423503
- Cby1 (chibby family member 1, beta catenin antagonist): Cby1<tm1Ktkm>/Cby1<tm1Ktkm> PMID:19364920
- Ccdc136: Ccdc136<em1Smoc>/Ccdc136<em1Smoc> PMID:27076447
- Ccdc146 (coiled-coil domain containing 146): Ccdc146<em1Cya>/Ccdc146<em1Cya> PMID:38038747
- Ccdc157: Ccdc157<em1Ymxi>/Ccdc157<em1Ymxi> PMID:38509755
- Ccdc159: Ccdc159<tm1a(KOMP)Wtsi>/Ccdc159<tm1a(KOMP)Wtsi>; Ccdc159<em1Yingz>/Ccdc159<em1Yingz> PMID:38236177
- Ccdc180: Ccdc180<tm1b(KOMP)Wtsi>/Ccdc180<tm1b(KOMP)Wtsi>
- Ccdc181: Ccdc181<em1Qsh>/Ccdc181<em1Qsh> PMID:39245650
- Ccdc183: Ccdc183<em1Osb>/Ccdc183<em1Osb> PMID:37882665
- Ccdc188: Ccdc188<em1Osb>/Ccdc188<em1Osb> PMID:39292630
- Ccdc191: Ccdc191<em1(IMPC)J>/Ccdc191<em1(IMPC)J>
- Ccdc28a: Ccdc28a<tm3b(EUCOMM)Wtsi>/Ccdc28a<tm3b(EUCOMM)Wtsi>; Ccdc28a<em1Lwa>/Ccdc28a<em1Lwa> PMID:38597936
- Ccdc34: Ccdc34<em1(IMPC)J>/Ccdc34<em1(IMPC)J>; Ccdc34<em1Fzg>/Ccdc34<em1Fzg> PMID:34348960
- Ccdc38: Ccdc38<em1Cya>/Ccdc38<em1Cya> PMID:35587122
- Ccdc40: Ccdc40<em1(IMPC)J>/Ccdc40<em1(IMPC)J>
- Ccdc42: Ccdc42<tm1(KOMP)Vlcg>/Ccdc42<tm1(KOMP)Vlcg> PMID:26945718
- Ccdc62 (coiled-coil domain containing 62): Ccdc62<repro29>/Ccdc62<repro29> PMID:28339613; Ccdc62<em1Jxia>/Ccdc62<em1Jxia> PMID:28339613
- Ccdc63: Ccdc63<em1Osb>/Ccdc63<em1Osb> PMID:26501274
- Ccdc87: Ccdc87<tm1(KOMP)Vlcg>/Ccdc87<tm1(KOMP)Vlcg> PMID:29733332
- Ccin: Ccin<em2Gpt>/Ccin<em2Gpt> PMID:35793634
- Ccna1 (cyclin A1): Ccna1<tm1Djw>/Ccna1<tm1Djw> PMID:9843212; Ccna1<tm1Coll>/Ccna1<tm1Coll> PMID:15047941
- Ccnb1ip1: Ccnb1ip1<em1(IMPC)Tcp>/Ccnb1ip1<em1(IMPC)Tcp>
- Ccne2: Ccne2<tm1Pisc>/Ccne2<tm1Pisc> PMID:12941272
- Ccnt2: Ccnt2<tm1b(EUCOMM)Wtsi>/Ccnt2<tm1b(EUCOMM)Wtsi>
- Ccnyl1: Ccnyl1<tm1a(EUCOMM)Wtsi>/Ccnyl1<tm1a(EUCOMM)Wtsi> PMID:26305884
- Cdc14a (CDC14 cell division cycle 14A): Cdc14a<tm1a(EUCOMM)Hmgu>/Cdc14a<tm1b(EUCOMM)Hmgu> PMID:29293958; Cdc14a<tm1b(EUCOMM)Hmgu>/Cdc14a<tm1b(EUCOMM)Hmgu> PMID:29293958; Cdc14a<tm1d(EUCOMM)Hmgu>/Cdc14a<tm1d(EUCOMM)Hmgu> PMID:29293958; 1 more
- Cdc34: Cdc34<tm1.1(KOMP)Mbp>/Cdc34<tm1.1(KOMP)Mbp>
- Cdk16: Cdk16<tm1.2Stge>/Cdk16<tm1.2Stge> PMID:22184064
- Cdk2: Cdk2<tm1Kald>/Cdk2<tm1Kald> PMID:14561402
- Cdk4: Cdk4<tm1Kiyo>/Cdk4<tm1Kiyo> PMID:16730350; Cdk4<tm1b(NCOM)Mfgc>/Cdk4<tm1b(NCOM)Mfgc>
- Cdk5rap2: Cdk5rap2<Gt(RRF465)Byg>/Cdk5rap2<Gt(RRF465)Byg> PMID:20627074
- Cdkn2a: Cdkn2a<tm3(cre)Cjs>/Cdkn2a<+> PMID:19339492
- Cdo1: Cdo1<tm1.1Mhst>/Cdo1<tm1.1Mhst> PMID:21693692
- Cds1: Cds1<em1(IMPC)Mbp>/Cds1<em1(IMPC)Mbp>
- Celf1: Celf1<tm1Cba>/Celf1<tm1Cba> PMID:17130239
- Celsr1 (cadherin, EGF LAG seven-pass G-type receptor 1): Celsr1<em1(IMPC)Mbp>/Celsr1<em1(IMPC)Mbp>
- Cep126: Cep126<tm1b(KOMP)Mbp>/Cep126<tm1b(KOMP)Mbp>
- Cep128: Cep128<em1Fzh>/Cep128<em1Fzh> PMID:35296684; Cep128<em2Fzh>/Cep128<em2Fzh> PMID:35296684; Cep128<em3Fzh>/Cep128<em3Fzh> PMID:35296684
- Cep131: Cep131<Gt(CC0635)Wtsi>/Cep131<Gt(CC0635)Wtsi> PMID:24415959
- Cep19: Cep19<tm1b(EUCOMM)Hmgu>/Cep19<tm1b(EUCOMM)Hmgu>
- Cep250 (centrosomal protein 250): Cep250<tm1a(EUCOMM)Wtsi>/Cep250<tm1a(EUCOMM)Wtsi>; Cep250<em1Glvr>/Cep250<em1Glvr> PMID:35127699; Cep250<tm1b(EUCOMM)Wtsi>/Cep250<tm1b(EUCOMM)Wtsi> PMID:35599622
- Cep290: Cep290<tm1.1Jgg>/Cep290<tm1.1Jgg>
- Cep295: Cep295<em1(IMPC)Bay>/Cep295<em1(IMPC)Bay>
- Cep41: Cep41<tm1a(EUCOMM)Wtsi>/Cep41<tm1a(EUCOMM)Wtsi>
- Cep63: Cep63<Gt(EUCE0251h11)Hmgu>/Cep63<Gt(EUCE0251h11)Hmgu> PMID:26158450
- Cep68: Cep68<em1(IMPC)J>/Cep68<em1(IMPC)J>
- Cep70: Cep70<em1Qiao>/Cep70<em1Qiao> PMID:33980814
- Cep78: Cep78<em1(IMPC)J>/Cep78<em1(IMPC)J>; Cep78<em2Gpt>/Cep78<em2Gpt> PMID:36206347; Cep78<em1Xjg>/Cep78<em1Xjg> PMID:36756949
- Cetn1: Cetn1<tm1.1Wbae>/Cetn1<tm1.1Wbae> PMID:23641067
- Cfap119: Cfap119<tm1b(EUCOMM)Hmgu>/Cfap119<tm1b(EUCOMM)Hmgu>; Cfap119<em1Gaof>/Cfap119<em1Gaof> PMID:37601242
- Cfap157: Cfap157<tm1d(EUCOMM)Hmgu>/Cfap157<tm1d(EUCOMM)Hmgu> PMID:27965440; Cfap157<tm1b(EUCOMM)Hmgu>/Cfap157<tm1b(EUCOMM)Hmgu> PMID:27965440
- Cfap206: Cfap206<em1(IMPC)Mbp>/Cfap206<em1(IMPC)Mbp>; Cfap206<tm1.2Gos>/Cfap206<tm1.2Gos> PMID:32376681; Cfap206<em1Yxc>/Cfap206<em1Yxc> PMID:34255152
- Cfap43: Cfap43<em1Pfr>/Cfap43<em1Pfr> PMID:29449551; Cfap43<em1Fzh>/Cfap43<em1Fzh> PMID:28552195; Cfap43<em2Fzh>/Cfap43<em2Fzh> PMID:28552195
- Cfap44: Cfap44<em1Pfr>/Cfap44<em1Pfr> PMID:29449551; Cfap44<em1Fzh>/Cfap44<em1Fzh> PMID:28552195; Cfap44<tm1a(EUCOMM)Wtsi>/Cfap44<tm1a(EUCOMM)Wtsi>
- Cfap45: Cfap45<em1Hmd>/Cfap45<em1Hmd> PMID:33139725
- Cfap47: Cfap47<em1Fzh>/Y PMID:33472045
- Cfap52: Cfap52<em1Cya>/Cfap52<em1Cya> PMID:37236356
- Cfap53: Cfap53<em1Cya>/Cfap53<em1Cya> PMID:34124066
- Cfap54 (cilia and flagella associated protein 54): Cfap54<Gt(IST10309B2)Tigm>/Cfap54<Gt(IST10309B2)Tigm> PMID:26224312
- Cfap57: Cfap57<em1(IMPC)Mbp>/Cfap57<em1(IMPC)Mbp>; Cfap57<em1Qsh>/Cfap57<em1Qsh> PMID:36752199
- Cfap58: Cfap58<em1Fzh>/Cfap58<em1Fzh> PMID:32791035
- Cfap61: Cfap61<tm2a(EUCOMM)Wtsi>/Cfap61<tm2a(EUCOMM)Wtsi>; Cfap61<em1Mngx>/Cfap61<em1Mngx> PMID:34792097; Cfap61<em1Yqt>/Cfap61<em1Yqt> PMID:35387802
- Cfap65: Cfap65<em1Fzh>/Cfap65<em1Fzh> PMID:31501240; Cfap65<em1Yqt>/Cfap65<em1Yqt> PMID:34231842
- Cfap69 (cilia and flagella associated protein 69): Cfap69<tm1b(KOMP)Wtsi>/Cfap69<tm1b(KOMP)Wtsi>; Cfap69<em1Fzh>/Cfap69<em1Fzh> PMID:30415212; Cfap69<tm1b(KOMP)Wtsi>/Cfap69<tm1b(KOMP)Wtsi> PMID:29606301
- Cfap70: Cfap70<em1Chnsr>/Cfap70<em1Chnsr> PMID:37352829; Cfap70<em2Chnsr>/Cfap70<em2Chnsr> PMID:37352829
- Cfap91 (cilia and flagella associated protein 91): Cfap91<em1(IMPC)Mbp>/Cfap91<em1(IMPC)Mbp>
- Cga: Cga<tm1Sac>/Cga<tm1Sac> PMID:7544315
- Chd5: Chd5<tm1.2Gmbr>/Chd5<tm1.2Gmbr> PMID:24252660
- Chdh: Chdh<tm1b(KOMP)Mbp>/Chdh<tm1b(KOMP)Mbp>
- Chsy3: Chsy3<em2(IMPC)Mbp>/Chsy3<em2(IMPC)Mbp>
- Cib1: Cib1<tm1Prse>/Cib1<tm1Prse> PMID:16982698; Cib1<tm1b(EUCOMM)Hmgu>/Cib1<tm1b(EUCOMM)Hmgu>
- Cib4: Cib4<em1Osb>/Cib4<em1Osb> PMID:32430498; Cib4<em1(IMPC)Mbp>/Cib4<em1(IMPC)Mbp>
- Cimap3: Cimap3<tm1.1Heli>/Cimap3<+> PMID:20643351
- Cks2: Cks2<tm1Sir>/Cks2<tm1Sir> PMID:12714746
- Clcn1: Clcn1<adr>/Clcn1<adr> PMID:10628777; Clcn1<em1(IMPC)Mbp>/Clcn1<em1(IMPC)Mbp>
- Clcn2: Clcn2<tm1Tjj>/Clcn2<tm1Tjj> PMID:11250895; Clcn2<nmf289>/Clcn2<nmf289> PMID:28859131
- Cldn11: Cldn11<tm1Ral>/Cldn11<tm1Ral> PMID:10612400; Cldn11<tm1Sts>/Cldn11<tm1Sts> PMID:15456848; Cldn11<em1(IMPC)H>/Cldn11<em1(IMPC)H>
- Clgn: Clgn<tm1Osb>/Clgn<tm1Osb> PMID:9177349
- Clpp: Clpp<Gt(IST11134F10)Tigm>/Clpp<Gt(IST11134F10)Tigm> PMID:23851121; Clpp<Gt(IST13563G11)Tigm>/Clpp<Gt(IST13563G11)Tigm> PMID:23851121; Clpp<tm1a(EUCOMM)Wtsi>/Clpp<tm1a(EUCOMM)Wtsi>
- Cnbd2: Cnbd2<tm1Dwac>/Cnbd2<tm1Dwac> PMID:24339785
- Cnot7: Cnot7<tm1Tno>/Cnot7<tm1Tno> PMID:15107851; Cnot7<tm1Jpr>/Cnot7<tm1Jpr> PMID:15199137; Cnot7<em1(IMPC)Rbrc>/Cnot7<em1(IMPC)Rbrc>
- Cnpy4: Cnpy4<Tg(Tyr)2356C-2a1Ove>/Cnpy4<Tg(Tyr)2356C-2a1Ove>
- Cntd1: Cntd1<tm1e.1(KOMP)Wtsi>/Cntd1<tm1e.1(KOMP)Wtsi> PMID:24891606; Cntd1<em1(IMPC)Mbp>/Cntd1<em1(IMPC)Mbp>
- Cntln: Cntln<em1Wli>/Cntln<em1Wli> PMID:34389728
- Cntrob: Cntrob<em1(IMPC)Bay>/Cntrob<em1(IMPC)Bay>
- cod: cod/cod
- Cops7a: Cops7a<tm1b(KOMP)Mbp>/Cops7a<tm1b(KOMP)Mbp>
- Cox7b2: Cox7b2<em1Smtb>/Cox7b2<em1Smtb> PMID:34326397
- Cpe: Cpe<tm1b(EUCOMM)Hmgu>/Cpe<tm1b(EUCOMM)Hmgu>
- Cplx1: Cplx1<tm2Bros>/Cplx1<tm2Bros> PMID:18577553
- Creld2: Creld2<tm1b(EUCOMM)Hmgu>/Creld2<tm1b(EUCOMM)Hmgu>
- Crem: Crem<tm1Gsc>/Crem<tm1Gsc> PMID:8600391; Crem<tm1Saco>/Crem<tm1Saco> PMID:8600390; Crem<tm1Saco>/Crem<tm1Saco> PMID:14757819
- crsp: crsp/crsp PMID:11353515
- Crtc1: Crtc1<Gt(XK522)Byg>/Crtc1<Gt(XK522)Byg> PMID:18758446
- Csnk2a2: Csnk2a2<tm1Dcs>/Csnk2a2<tm1Dcs> PMID:10471512; Csnk2a2<em1(IMPC)Mbp>/Csnk2a2<em1(IMPC)Mbp>
- Cstf2t: Cstf2t<tm1Ccma>/Cstf2t<tm1Ccma> PMID:18077340
- Ct55: Ct55<em2Xdzg>/Y PMID:36481789
- Cul4a: Cul4a<tm1.2Pra>/Cul4a<tm1.2Pra> PMID:21291880; Cul4a<tm1b(EUCOMM)Hmgu>/Cul4a<tm1b(EUCOMM)Hmgu>
- Cyp19a1: Cyp19a1<tm1Esi>/Cyp19a1<tm1Esi> PMID:10393934; Cyp19a1<tm1Sih>/Cyp19a1<tm1Sih> PMID:12845227
- Cyrib: Cyrib<tm1b(KOMP)Wtsi>/Cyrib<tm1b(KOMP)Wtsi>
- D1Pas1: D1Pas1<tm1(KOMP)Vlcg>/D1Pas1<tm1(KOMP)Vlcg>
- Dab1: Dab1<scm>/Dab1<scm> PMID:8875886
- Dazap1 (DAZ associated protein 1): Dazap1<tm1Pyen>/Dazap1<tm1Pyen> PMID:18669443
- Dazl: Dazl<tm1Hjc>/Dazl<tm1Hjc> PMID:9288969
- Dbf: Dbf/Dbf<+> PMID:9062079
- Dcaf17 (DDB1 and CUL4 associated factor 17): Dcaf17<tm1.1Assi>/Dcaf17<tm1.1Assi> PMID:29907856
- Dcst1: Dcst1<em1Nino>/Dcst1<em1Nino> PMID:33871360
- Dcst2: Dcst2<em1Nino>/Dcst2<em1Nino> PMID:33871360
- Dcun1d1: Dcun1d1<Gt(RRR261)Byg>/Dcun1d1<Gt(RRR261)Byg> PMID:30653527
- dde: dde/dde
- Ddx19b: Ddx19b<em1(IMPC)Mbp>/Ddx19b<em1(IMPC)Mbp>
- Ddx25: Ddx25<tm1Mld>/Ddx25<tm1Mld> PMID:15096601
- Ddx4 (DEAD box helicase 4): Ddx4<tm1Tnc>/Ddx4<tm1Tnc> PMID:10766740
- Defb20: Defb20<tm1b(EUCOMM)Hmgu>/Defb20<tm1b(EUCOMM)Hmgu>
- Derl2: Derl2<tm1.2Hpl>/Derl2<tm1.2Hpl> PMID:21220515
- Dgka: Dgka<TgTn(sb-cHS4,Tyr)2320A-2Ove>/Dgka<TgTn(sb-cHS4,Tyr)2320A-2Ove>
- Dhcr24: Dhcr24<tm1Lex>/Dhcr24<tm1Lex> PMID:14684813
- Dhh: Dhh<tm1Amc>/Dhh<tm1Amc> PMID:8805249; Dhh<tm1Amc>/Dhh<tm1Amc> PMID:11090455
- Dlec1: Dlec1<tm1b(EUCOMM)Wtsi>/Dlec1<tm1b(EUCOMM)Wtsi>; Dlec1<em1Yogo>/Dlec1<em1Yogo> PMID:33144677
- Dmc1: Dmc1<tm1Jcs>/Dmc1<tm1Jcs> PMID:9660953; Dmc1<Mei11>/Dmc1<Mei11> PMID:10700192; Dmc1<tm1Tkm>/Dmc1<tm1Tkm> PMID:9660954; 1 more
- Dmd: Dmd<tm1.1Khan>/Y PMID:15694376
- Dmrt1: Dmrt1<tm1.1Zark>/Dmrt1<tm1.1Zark> PMID:11040213
- Dmrtc2: Dmrtc2<tm1.2Zark>/Dmrtc2<tm1.2Zark> PMID:17447844
- Dnaaf5: Dnaaf5<em1Slb>/Dnaaf5<em1Slb> PMID:37104040
- Dnaaf6rt: Dnaaf6rt<tm1.2Hmd>/Dnaaf6rt<tm1.2Hmd> PMID:24421334
- Dnah1: Dnah1<tm1Ihgg>/Dnah1<tm1Ihgg> PMID:11371505; Dnah1<ferf1>/Dnah1<ferf1>; Dnah1<ferf1>/Dnah1<ferf1> PMID:30734403
- Dnah10: Dnah10<em1(IMPC)Bay>/Dnah10<em1(IMPC)Bay>; Dnah10<em1Yxc>/Dnah10<em1Yxc> PMID:34237282; Dnah10<em2Yxc>/Dnah10<em2Yxc> PMID:34237282
- Dnah17: Dnah17<tm1e(KOMP)Wtsi>/Dnah17<tm1e(KOMP)Wtsi>
- Dnah2: Dnah2<em1(IMPC)Tcp>/Dnah2<em1(IMPC)Tcp>; Dnah2<em1(IMPC)Tcp>/Dnah2<em1(IMPC)Tcp> PMID:33968937
- Dnah8 (dynein, axonemal, heavy chain 8): Dnah8<em1Osb>/Dnah8<em1Osb> PMID:32619401
- Dnai4: Dnai4<em1(IMPC)J>/Dnai4<em1(IMPC)J>
- Dnai7: Dnai7<em1(IMPC)Tcp>/Dnai7<em1(IMPC)Tcp>
- Dnali1: Dnali1<em1Yxc>/Dnali1<em1Yxc> PMID:36792588
- Dnd1: Dnd1<Ter>/Dnd1<Ter> PMID:3860691; Dnd1<em1(IMPC)Bay>/Dnd1<em1(IMPC)Bay>
- Dnhd1: Dnhd1<em1Glin>/Dnhd1<em1Glin> PMID:34932939
- Dnmt3c: Dnmt3c<rahu>/Dnmt3c<rahu> PMID:28854222
- Dnmt3l: Dnmt3l<tm1Bes>/Dnmt3l<tm1Bes> PMID:11719692; Dnmt3l<em1(IMPC)Bay>/Dnmt3l<em1(IMPC)Bay>
- Dpcd: Dpcd/Poll<Gt(OST280355)Lex>/Dpcd/Poll<Gt(OST280355)Lex> PMID:20080492
- Dpy19l1: Dpy19l1<em1(IMPC)Mbp>/Dpy19l1<em1(IMPC)Mbp>
- Dpy19l2 (dpy-19 like 2): Dpy19l2<tm1Lex>/Dpy19l2<tm1Lex> PMID:22764053
- Drc1: Drc1<em2Mngx>/Drc1<em2Mngx> PMID:34169321; Drc1<em3Mngx>/Drc1<em3Mngx> PMID:34169321; Drc1<em1(IMPC)Bay>/Drc1<em1(IMPC)Bay>
- Drc5: Tcte1<tm1a(KOMP)Wtsi>/Tcte1<tm1a(KOMP)Wtsi> PMID:28630322; Tcte1<tm1a(KOMP)Wtsi>/Tcte1<tm1a(KOMP)Wtsi>
- Drc7: Drc7<em1(IMPC)J>/Drc7<em1(IMPC)J>; Drc7<tm1.1Osb>/Drc7<tm1.1Osb> PMID:31961863
- Dspd: Dspd/Dspd<+> PMID:14695912
- Dusp7: Dusp7<tm1(KOMP)Wtsi>/Dusp7<tm1(KOMP)Wtsi>
- Dync1h1: Dync1h1<Swl>/Dync1h1<+>
- Dync1li2: Dync1li2<em1(IMPC)J>/Dync1li2<em1(IMPC)J>
- Dynlrb2: Dynlrb2<tm1a(KOMP)Wtsi>/Dynlrb2<tm1a(KOMP)Wtsi>
- Dynlt2a1: Dynlt2a1<tm1June>/Dynlt2a1<tm1June> PMID:19778998
- Dynlt2b: Dynlt2b<tm1e(EUCOMM)Wtsi>/Dynlt2b<tm1e(EUCOMM)Wtsi>; Dynlt2b<tm2b(EUCOMM)Wtsi>/Dynlt2b<tm2b(EUCOMM)Wtsi>; Dynlt2b<em1Ktmr>/Dynlt2b<em1Ktmr> PMID:39827215
- Dzip1: Dzip1<em1Yxc>/Dzip1<em1Yxc> PMID:32051257
- Ebf2: Ebf2<tm1Ggc>/Ebf2<tm1Ggc> PMID:12466206
- Efna5: Efna5<tm1b(EUCOMM)Wtsi>/Efna5<tm1b(EUCOMM)Wtsi>
- Efnb2: Efnb2<tm1Henk>/Efnb2<+> PMID:15223334
- Egr1: Egr1<tm1Pch>/Egr1<tm1Pch> PMID:9440815; Egr1<tm1b(NCOM)Mfgc>/Egr1<tm1b(NCOM)Mfgc>
- Egr4: Egr4<tm1Jmi>/Egr4<tm1Jmi> PMID:10529423
- Ehd1: Ehd1<tm1.2Haba>/Ehd1<tm1.2Haba> PMID:20359371
- Eif2s3y (eukaryotic translation initiation factor 2, subunit 3, structural gene Y-linked): X/Eif2s3y<em2Asah> PMID:25579647; X/Eif2s3y<em#Asah> PMID:25579647
- Eif4h: Eif4h<Gt(Ex279)Byg>/Eif4h<Gt(Ex279)Byg> PMID:22234171
- Elapor1: Elapor1<tm1Lex>/Elapor1<tm1Lex>
- Elk1: Elk1<tm1Nor>/Y PMID:14673163
- Elovl2: Elovl2<tm1Jaco>/Elovl2<tm1Jaco> PMID:21106902
- Emc10: Emc10<tm1.2Smoc>/Emc10<tm1.2Smoc> PMID:29659949
- En1 (engrailed 1): En1<tm4(en)Alj>/En1<tm4(en)Alj> PMID:9778510
- Enkur: Enkur<em1(IMPC)Mbp>/Enkur<em1(IMPC)Mbp>
- Eno4: Eno4<Gt(RRF299)Byg>/Eno4<Gt(RRF299)Byg> PMID:23446454
- Enpp1: Enpp1<em1(IMPC)Ccpcz>/Enpp1<em1(IMPC)Ccpcz>
- Entpd5: Entpd5<tm1Rre>/Entpd5<tm1Rre> PMID:19176496
- Epb41l2: Epb41l2<Gt(AL0682)Wtsi>/Epb41l2<Gt(AL0682)Wtsi> PMID:21482674
- Esr1: Esr1<tm1Ksk>/Esr1<tm1Ksk> PMID:8895349; Esr1<tm1Ksk>/Esr1<tm1Ksk> PMID:11698654; Esr1<tm1.1Gust>/Esr1<tm1.1Gust> PMID:22800760
- Esr2: Esr2<tm1.2Pcn>/Esr2<tm1.2Pcn> PMID:18268329
- Etv4: Etv4<tm1Hass>/Etv4<tm1Hass> PMID:11094084
- Etv5: Etv5<tm1Kmm>/Etv5<tm1Kmm> PMID:16107850; Etv5<sco>/Etv5<sco> PMID:24204802
- Evx2: Evx2<tm1Ddu>/Evx2<tm1Ddu> PMID:8978698
- Ewsr1: Ewsr1<tm1Sblee>/Ewsr1<tm1Sblee> PMID:17415412
- Exo1: Exo1<tm1Wed>/Exo1<tm1Wed> PMID:12629043
- Eya4: Eya4<tm1Jse>/Eya4<tm1Jse> PMID:18219393
- Ezh1 (enhancer of zeste 1 polycomb repressive complex 2 subunit): Ezh1<tm1b(EUCOMM)Wtsi>/Ezh1<tm1b(EUCOMM)Wtsi>
- Fads2: Fads2<tm1Wst>/Fads2<tm1Wst> PMID:19172737; Fads2<tm1Mtna>/Fads2<tm1Mtna> PMID:19351970
- Faf1: Faf1<em1(IMPC)H>/Faf1<em1(IMPC)H>
- Fam149b: Fam149b<em1(IMPC)Bay>/Fam149b<em1(IMPC)Bay>
- Fam170a (family with sequence similarity 170, member A): Fam170a<em1(IMPC)Tcp>/Fam170a<em1(IMPC)Tcp>
- Fam209: Fam209<em2Osb>/Fam209<em2Osb> PMID:34471926
- Fam227b (family with sequence similarity 227, member B): Fam227b<em1(IMPC)Ccpcz>/Fam227b<em1(IMPC)Ccpcz>
- Fam50b: Fam50b<em1Zfhu>/Fam50b<em1Zfhu> PMID:40009443
- Fam91a1: Fam91a1<Tg(Tyr)2261COve>/Fam91a1<Tg(Tyr)2261COve>
- Fancb: Fancb<em1Shnk>/Fancb<em1Shnk> PMID:26123487
- Fancc: Fancc<tm1Mab>/Fancc<tm1Mab> PMID:8630504
- Fanci: Fanci<em2Szh>/Fanci<em2Szh> PMID:34373449; Fanci<tm1.1Itl>/Fanci<tm1.1Itl> PMID:31219578
- Fancl: Fancl<gcd>/Fancl<gcd> PMID:1924340; Fancl<gcd>/Fancl<tm1Ceb> PMID:12417526; Fancl<tm1Ceb>/Fancl<tm1Ceb> PMID:12417526
- Fancm: Fancm<em1Qsh>/Fancm<em1Qsh> PMID:29895858
- Far1: Far1<em1(IMPC)Wtsi>/Far1<em1(IMPC)Wtsi> PMID:37039784
- Fbxo22: Fbxo22<tm1b(EUCOMM)Wtsi>/Fbxo22<tm1b(EUCOMM)Wtsi>
- Fbxo24: Fbxo24<em1Syu>/Fbxo24<em1Syu> PMID:38470475
- Fbxo43 (F-box protein 43): Fbxo43<tm1.2Kald>/Fbxo43<tm1.2Kald> PMID:28723571
- Fbxo47: Fbxo47<tm1a(EUCOMM)Wtsi>/Fbxo47<tm1a(EUCOMM)Wtsi>; Fbxo47<em1Keish>/Fbxo47<em1Keish> PMID:35310947
- Fbxo7: Fbxo7<tm1a(EUCOMM)Wtsi>/Fbxo7<tm1a(EUCOMM)Wtsi>; Fbxo7<tm1a(EUCOMM)Wtsi>/Fbxo7<tm1a(EUCOMM)Wtsi> PMID:30840666
- Fgfr3: Fgfr3<tm5.1Cxd>/Fgfr3<+> PMID:11181569; Fgfr3<m1J>/Fgfr3<m1J>
- Fimp1: 4930451I11Rik<tm1.1(KOMP)Wtsi>/4930451I11Rik<tm1.1(KOMP)Wtsi>
- fit5: fit5<1R>/fit5<1R>
- Fkbp4 (FK506 binding protein 4): Fkbp4<tm1Dvds>/Fkbp4<tm1Dvds> PMID:15831525; Fkbp4<tm1Dvds>/Fkbp4<tm1Dvds> PMID:17307907; Fkbp4<em1(IMPC)Mbp>/Fkbp4<em1(IMPC)Mbp>

Phenotype: male infertility
physiological inability of a male organism to produce live offspring
Identifier: MP:0001925
Synonyms: male infertile; male sterile; male sterility
Parent terms: is a infertility; is a abnormal male reproductive system physiology
